Organism: Mus musculus
Source: MSigDB 2026.2.Mm, Mammalian Phenotype Ontology

Members (25):
- Adora1 (adenosine A1 receptor)
- Adora3 (adenosine A3 receptor)
- C3 (complement component 3)
- Ccr2 (C-C motif chemokine receptor 2)
- Cd300lb (CD300 molecule like family member B)
- Cd44 (CD44 antigen)
- Cd59a (CD59a antigen)
- Cldn2 (claudin 2)
- Colec11 (collectin sub-family member 11)
- Cr1l (complement C3b/C4b receptor 1 like)
- Cx3cr1 (C-X3-C motif chemokine receptor 1)
- Gucy2g (guanylate cyclase 2g)
- Il1r1 (interleukin 1 receptor, type I)
- Mep1b (meprin 1 beta)
- Mir21a (microRNA 21a)
- Myd88 (myeloid differentiation primary response gene 88)
- Nos2 (nitric oxide synthase 2, inducible)
- Parp1 (poly (ADP-ribose) polymerase family, member 1)
- Serpina3k (serine (or cysteine) peptidase inhibitor, clade A, member 3K)
- Smad3 (SMAD family member 3)
- Tgfb1 (transforming growth factor, beta 1)
- Thbs1 (thrombospondin 1)
- Tlr2 (toll-like receptor 2)
- Tlr4 (toll-like receptor 4)
- Wdr83 (WD repeat domain containing 83)

Gene set: MP_ABNORMAL_SUSCEPTIBILITY_TO_KIDNEY_REPERFUSION_INJURY
a change in the likelihood or extent of damage to the kidney when the blood supply is restored after a period of ischemia
Exact source: MP:0004040
